G protein-coupled ADP receptor activity
Sus scrofa, Gene Ontology annotations

Combining with ADP and transmitting the signal across the membrane by activating an associated G-protein; promotes the exchange of GDP for GTP on the alpha subunit of a heterotrimeric G-protein complex.

Identifier: GO:0001621
Parent terms: is a G protein-coupled purinergic nucleotide receptor activity
Aspect: molecular function
Evidence codes: IBA biological aspect of ancestor; IEA electronic annotation

Genes annotated directly (2):
- P2RY1 (purinergic receptor P2Y1): enables, IBA; IEA
- P2RY12 (purinergic receptor P2Y12): enables, IEA
